Organism: Homo sapiens
Source: Harmonizome dataset HPO Gene-Disease Associations
Set type: phenotype
Association: gene-phenotype associations by mapping disease genes to disease phenotypes
Measurement: association by data aggregation

Genes (259):
A2ML1, ABCC8, ACVR1, AKT1, ALX3, AMER1, ANKRD11, ARID1B, ARL6, ASXL1, ATR, ATRIP, ATRX, B3GLCT, BAZ1B, BBS1, BBS10, BBS12, BBS2, BBS4, BBS5, BBS7, BBS9, BCOR, BCR,
BLM, BMP2, BMP4, BMPR1B, BPNT2, BRAF, BRCA2, BRIP1, BUB1, BUB1B, BUB3, C12orf57, CANT1, CCDC8, CCNQ, CD96, CDC6, CDT1, CEP152, CEP290, CEP57, CHD7, CHL1, CHRNA7, CHST3,
CHSY1, CITED2, CLCF1, CLIP2, CNTN1, CNTN4, COL11A1, CPAP, CRBN, CREBBP, CRKL, CRLF1, CUL7, DHCR7, DPAGT1, EBP, EFNB1, EFTUD2, EIF4A3, ELN, EMG1, ERCC4, ESCO2, EVC, EVC2,
EXOSC3, EZH2, FANCA, FANCB, FANCC, FANCD2, FANCE, FANCF, FANCG, FANCI, FANCL, FANCM, FBN2, FGD1, FGF10, FGFR2, FGFR3, FLII, FLNA, FLNB, FNBP4, GABRD, GATA4, GATA5, GATA6,
GCK, GDF1, GDF5, GJA1, GJA5, GPC3, GPC4, GTF2I, GTF2IRD1, H19, HDAC4, HDAC8, HIC1, HMGA2, HOXA11, HOXA13, HOXD13, HPGD, HRAS, IFT122, IFT27, IFT43, IGF1, IGF1R, IHH,
IKBKG, INS, JAG1, KAT6B, KCNAB2, KCNJ11, KCNJ2, KDM5C, KIF7, KMT2A, KPTN, KRAS, L1CAM, LEMD3, LIFR, LIG4, LIMK1, LMBR1, LMX1B, LZTFL1, MAPK1, MASP1, MBD5, MED12, MGAT2,
MKKS, MKS1, MOGS, MYBPC1, MYH3, NAA10, NDN, NIPBL, NKX2-5, NOG, NRAS, NSUN2, OBSL1, OFD1, ORC1, ORC4, ORC6, PAFAH1B1, PALB2, PAX3, PCNT, PHGDH, PIEZO2, PIGL, PIK3R1,
PITX1, PNPLA6, PQBP1, PRDM16, PTEN, PTF1A, PTH1R, PTPN11, RAB18, RAB23, RAB3GAP1, RAB3GAP2, RAD21, RAD51C, RAF1, RAI1, RARS2, RB1, RBBP8, RBM8A, RFC2, RIT1, RNF216, RNU4ATAC, ROR2,
SALL1, SATB2, SCARF2, SEMA3E, SF3B4, SH3PXD2B, SHANK3, SHH, SHOX, SIM1, SIX6, SKI, SLC26A2, SLC2A10, SLCO5A1, SLX4, SMAD4, SMC1A, SMC3, SMOC1, SNRPN, SOS1, SOST, SRCAP, STUB1,
SULF1, TBL2, TBX1, TBX15, TBX2, TBX22, TBX4, TCTN3, TFAP2A, TFAP2B, TNNI2, TNNT3, TP63, TPM2, TRIM32, TRPS1, TRPV4, TSEN54, TTC8, TWIST1, UBA1, UBR1, VPS13B, VRK1, WDPCP,
WDR19, WDR35, WNT5A, WNT7A, XYLT1, YWHAE, ZC4H2, ZFPM2, ZIC3

Set: deviation of finger
Deviated fingers is a term that should be used if one or more fingers of the hand are deviated from their normal position, either to the radial or ulnar side. A deviation of a finger can be caused by an abnormal form of one or more of the phalanges of the affected finger, or by a deviation or displacement of one or more phalanges. (Human Phenotype Ontology, HP_0004097)
Link: http://compbio.charite.de/hpoweb/showterm?id=HP:0004097
